Organism: Homo sapiens
Source: DGIdb

Targets (7):
- ADRA2A (adrenoceptor alpha 2A): modulator; GuideToPharmacology
- ATAD5 (ATPase family AAA domain containing 5): DTC
- CYP1A2 (cytochrome P450 family 1 subfamily A member 2): DTC
- CYP2C19 (cytochrome P450 family 2 subfamily C member 19): DTC
- EHMT2 (euchromatic histone lysine methyltransferase 2): DTC
- GNRHR (gonadotropin releasing hormone receptor): modulator; GuideToPharmacology
- MPHOSPH8 (M-phase phosphoprotein 8): DTC

Compound: 5-(N,N-HEXAMETHYLENE)-AMILORIDE
